# Subsarcolemmal mitochondrion

Organism: Homo sapiens
Source: Enrichr library Jensen COMPARTMENTS
Set type: proteins located in a subcellular compartment
Resource: http://compartments.jensenlab.org/

Genes (68):
CFAP410, SFTPC, CD2AP, SRPX2, ETV3, WDTC1, TSLP, ASXL1, NOS1, PDHB, SLC13A5, DALIR, EXT2, FABP9, TET2, ABCB6, HIRA, AMFR, KCNJ8, HBE1, GCG, DPT, SIL1, ATN1, PPIF,
SIGLEC1, TOX, KIT, UCP3, GLRX, TLR1, VSIR, UQCRH, LSM1, CXADR, MSRA, HSA-MIR-200B-3P, VIPR1, IL17A, SNRPD3, GJA1, NOS3, DAD1, CD6, MCM3, GLRX2, ZNF654, SLC13A2, TOMM70, PPAN,
VIP, MSRB2, SRSF2, SCGB1D4, P2RX2, GLS2, ALDH18A1, SMUG1, MIR429, LSM2, MCM4, CIMAP2, TNFRSF4, VIPR2, IRGC, LSM5, MTR, POTEF
